Organism: Homo sapiens
Source: DisGeNET, curated associations
Class: Finding

Associated genes (4):
- RFC1 (replication factor C subunit 1): score 0.40; CTD; 1 papers
- SNX14 (sorting nexin 14): score 0.40; CTD; 1 papers
- RPL27A (ribosomal protein L27a): score 0.30; CTD; 1 papers
- SCN8A (sodium voltage-gated channel alpha subunit 8): score 0.30; CTD; 1 papers

Disease: Cerebellar Dysmetria
UMLS: C0234162
